# TANSHINONE IIA

Organism: Homo sapiens
Source: Probes & Drugs

Targets (38):
- AKR1B1 (aldo-keto reductase family 1 member B): biochemical pActivity 5.06
- ALDH1A1 (aldehyde dehydrogenase 1 family member A1): biochemical pActivity 4.88
- ALOX12 (arachidonate 12-lipoxygenase, 12S type): biochemical pActivity 4.65
- APAF1 (apoptotic peptidase activating factor 1): biochemical pActivity 5.32
- APEX1 (apurinic/apyrimidinic endodeoxyribonuclease 1): biochemical pActivity 9.06
- CES2 (carboxylesterase 2): inhibitor; biochemical pActivity 7.16
- EED (embryonic ectoderm development): biochemical pActivity 4.55
- EPAS1 (endothelial PAS domain protein 1): cellular pActivity 5.16
- EZH2 (enhancer of zeste 2 polycomb repressive complex 2 subunit): biochemical pActivity 4.55
- FBXO3 (F-box protein 3): biochemical pActivity 4.95
- FTL (ferritin light chain): biochemical pActivity 4.8
- GDI1 (GDP dissociation inhibitor 1): biochemical pActivity 6.1
- HIF1A (hypoxia inducible factor 1 subunit alpha): cellular pActivity 5.16
- HPGD (15-hydroxyprostaglandin dehydrogenase): biochemical pActivity 4.8
- HSD17B10 (hydroxysteroid 17-beta dehydrogenase 10): biochemical pActivity 4.6
- KDM4E (lysine demethylase 4E): biochemical pActivity 4.7
- KMT2A (lysine methyltransferase 2A): biochemical pActivity 4.75
- L3MBTL1 (L3MBTL histone methyl-lysine binding protein 1): biochemical pActivity 4.75
- LMNA (lamin A/C): biochemical pActivity 4.85
- MAL12: biochemical pActivity 4.94
- MAL32: biochemical pActivity 4.94
- MAL62: biochemical pActivity 4.94
- MAPK1 (mitogen-activated protein kinase 1): biochemical pActivity 4.7
- MAPT (microtubule associated protein tau): biochemical pActivity 5.0
- MEN1 (menin 1): biochemical pActivity 4.75
- MGLL (monoglyceride lipase): biochemical pActivity 4.32
- NLRP3 (NLR family pyrin domain containing 3): cellular pActivity 5.29
- NSD1 (nuclear receptor binding SET domain protein 1): biochemical pActivity 5.85
- POLB (DNA polymerase beta): biochemical pActivity 4.65
- PPARG (peroxisome proliferator activated receptor gamma): biochemical pActivity 5.59
- PTPN11 (protein tyrosine phosphatase non-receptor type 11): biochemical pActivity 5.59
- PTPN6 (protein tyrosine phosphatase non-receptor type 6): biochemical pActivity 5.67
- RECQL (RecQ like helicase): biochemical pActivity 4.4
- REP: biochemical pActivity 4.05
- SUZ12 (SUZ12 polycomb repressive complex 2 subunit): biochemical pActivity 4.55
- TERT (telomerase reverse transcriptase): cellular pActivity 5.8
- TGR: biochemical pActivity 5.0
- TP53 (tumor protein p53): biochemical pActivity 4.9
